Set: CRYZ
Species: Homo sapiens
Database: Harmonizome dataset Pathway Commons Protein-Protein Interactions
Description: crystallin, zeta (quinone reductase). Crystallins are separated into two classes: taxon-specific, or enzyme, and ubiquitous. The latter class constitutes the major proteins of vertebrate eye lens and maintains the transparency and refractive index of the lens. The former class is also called phylogenetically-restricted crystallins. This gene encodes a taxon-specific crystallin protein which has NADPH-dependent quinone reductase activity distinct from other known quinone reductases. It lacks alcohol dehydrogenase activity although by similarity it is considered a member of the zinc-containing alcohol dehydrogenase family. Unlike other mammalian species, in humans, lens expression is low. Alternatively spliced transcript variants encoding different isoforms have been found for this gene. One pseudogene is known to exist. [provided by RefSeq, Sep 2008] (NCBI Entrez Gene Database, 1429)
Link: http://www.ncbi.nlm.nih.gov/gene/1429
Set type: interacting protein
Association: protein-protein associations from low-throughput or high-throughput protein-protein interaction data
Measurement: association by data aggregation

Genes (153):
A1CF ALYREF BASP1 C19orf53 CBX5 CIRBP CPSF1 CRYAA CSDE1 CWF19L1 DAAM1 DAZAP1 DDX1 DECR1 DHRS2 DHX15 DHX37 DHX9 DUS3L EHHADH ELAVL1 ERI1 EXOSC4 EXOSC6 FBL
FUBP1 FUBP3 FUS G3BP1 G3BP2 GAPDH GEMIN2 GEMIN5 H3-4 H4C6 HNF4A HNRNPA0 HNRNPA1 HNRNPA2B1 HNRNPA3 HNRNPAB HNRNPD HNRNPDL HNRNPR HNRNPU HSDL2 HSPA8 HSPA9 IGF2BP1 IGF2BP2
IGF2BP3 IKBKE ILF2 ILF3 ISY1 KARS1 KHDRBS1 KHSRP KPNA2 KPNA3 KPNA4 KRT17 LIN28B LRP2 LRPPRC LSM1 LSM2 LSM3 LSM4 LSM6 LSM7 LUZP2 MCC MSI2 NAA38
NME4 NONO NUCLEOLIN NXF1 PABPN1 PECR PFKP POLR2E POLR3A POLR3C POLRMT PSPC1 PTBP1 QKI RBBP4 RBMX RPL17 RPL22 RPL23 RPL23A RPL24 RPL26 RPL26L1 RPL27A RPL31
RPL35 RPL38 RPL8 RPS10 RPS11 RPS14 RPS15A RPS23 RPS24 RPS26 RPS3 RPS4X RPS4Y2 RPS6 RPS7 RPS9 RTCA RTCB RTRAF SF1 SF3B1 SF3B2 SFPQ SLIRP SNRPD1
SNRPD3 SPTAN1 SRP14 SRP9 SSB SSBP1 STRAP SYNCRIP SYNE1 TIA1 TIAL1 TRIM25 TRIM28 TRMT6 TRMT61A TSLIG2 TSLIG3A TSLIG3B TUBA4A TUBB TXNRD1 UBC UPF1 XRCC5 XRCC6
YBX1 YBX3 ZC3HAV1
